Organism: Homo sapiens
Source: Alliance of Genome Resources disease annotations
Evidence codes: IEA electronic annotation; IEP expression pattern

Associated genes (6):
- LGI1 (leucine rich glioma inactivated 1): implicated via orthology, IEA based on Lgi1 (Rno)
- LIG1 (DNA ligase 1): implicated via orthology, IEA based on Lig1 (Rno)
- KCNA1 (potassium voltage-gated channel subfamily A member 1): implicated via orthology, IEA based on Kcna1 (Rno)
- NEFH (neurofilament heavy chain): marker, IEP PMID:22509781
- GABRA1 (gamma-aminobutyric acid type A receptor subunit alpha1): implicated via orthology, IEA based on gabra1 (Dre)
- KCNJ10 (potassium inwardly rectifying channel subfamily J member 10): marker via orthology, IEA based on Kcnj10 (Rno)

Disease: epilepsy with generalized tonic-clonic seizures
An adolescence-adult electroclinical syndrome starting in adolescence exhibiting generalized tonic-clonic seizures as the only seizure type.
Identifier: DOID:7725
Synonyms: cryptogenic tonic-clonic epilepsies; Cryptogenic Tonic Clonic Epilepsy; Epilepsy, Tonic-Clonic; Familial Tonic-Clonic Epilepsies; Familial Tonic Clonic Epilepsy; GENERALIZED TONIC-CLONIC SEIZURES
Parent terms: is a adolescence-adult electroclinical syndrome; is a generalized epilepsy
